autism spectrum disorder
Homo sapiens, DISEASES (Jensen lab), experiments channel; confidence from 1 to 5

A pervasive developmental disorder that is a spectrum of psychological conditions. The disease has symptom widespread abnormalities of social interactions and communication, has symptom severely restricted interests and has symptom highly repetitive behavior.

Identifier: DOID:0060041
Synonyms: ASD; Autism Spectrum Disorders
Parent terms: is a pervasive developmental disorder
Child terms with annotated genes: autistic disorder (15)

Genes annotated directly: confidence 1, TIGA (538):
SLC39A8, HOXA5, GLYCTK, RFT1, SUFU, FOXP2, COQ10B, MICB, MAN2A2, H2AC11, PRSS35, AGMO, CTNND1, LRRC37A2, UNC45A, PTN, TRIM73, PCDH9, RFC2, PPP1R13B, FOXP1, SERPINA10, R3HDM2, RPEL1, PPP4R4,
HLA-DOA, GPANK1, ZNF408, CCDC71L, ZNF138, BTBD18, SH2B2, FAM185A, OR2B2, MIOS, HDAC9, TNXB, UPK3BL1, ACTR5, MRPS17, ZDHHC5, TKT, MAGI2, CHRNA2, H2BC3, GRM8, MRTFA, MEOX2, HOXA13, NCOA5,
XRCC2, HSPA9, CHADL, FURIN, PJA1, SLC22A7, H2AC12, OR2H2, DLK2, EPHX2, SHISA3, SUMF2, H1-1, RANGAP1, COXFA4L2, LY6G6C, TRIL, STAG1, TAS2R40, OR2A1, TRIM8, LETM2, L3MBTL2, SAPCD1, HILPDA,
GOT2, GABBR1, DOCK4, POLR1F, ABCC10, PRRC2A, SETD6, ZNF441, REEP2, H2AC7, ATP2B2, ZBTB9, ZNF783, PAX6, H4C3, TRIM15, BRD2, H2AC4, ANAPC7, TTBK1, BMPER, SMIM15, HOXA3, RFTN2, GALNT10,
H3C4, ATG13, CYP2D6, ZFP57, CD40, TMPRSS5, RORA, NEU2, GRIA1, LINC03042, ALAS1, H2AC8, DOC2A, HLA-DMA, ZNF491, RCCD1, ZNF335, SDK1, GID4, NXPH1, LRP1, DXO, H3C6, CLP1, RGS6,
PHF1, PRKCD, SIAE, SEC13, HYKK, HOXA7, ARHGEF35, ATP6V0E2, GRAMD1B, WNT9B, FES, INHBA, SLC45A1, PIP, LAT2, FTCDNL1, OR2A7, ZNF107, SRMS, H1-5, LY6G5C, ZNF440, BANK1, IREB2, PCDH8,
LY6G5B, FKBPL, YPEL4, CREB3L1, BRINP2, TAS2R39, CCHCR1, EVX1, CNPY1, NSF, ZNF425, PRKRIP1, H1-6, POU5F1, PSMB9, TMEM106B, NIPSNAP2, WBP2NL, CLCN3, SRI, WDR82, TMX2, PPP1R16B, SPA17, NAPEPLD,
FKBP9, WNT7B, C6orf47, PPM1M, CISD2, LSM8, SP4, HSPE1, TRPV5, INO80E, SFXN2, PSPH, HIRIP3, POC1A, RIPPLY2, HOXA10, SYNGAP1, HOXA9, NGEF, CKAP5, TMEM219, SIPA1L1, SNORC, CUL3, CDC25C,
ELMO1, SNX19, LSM2, OR2A42, HSPD1, DDAH2, H2BC5, OR9A2, GSTK1, MUCL3, SLC28A1, CLIC1, H2AC6, CCDC195, FSHB, TCF19, H2BC12, KCNQ2, CALU, EFNB1, NAGA, CNTN4, EPHB6, CUX1, FSTL5,
EEF1A2, EGR1, ZNF318, XRN2, SF3B1, RERE, ACTR3C, ATF6B, NDUFA6, SHISA9, TLR9, EP300, RPA3, DBF4, ZNF804B, CFB, IGSF9B, EHMT2, MVP, SBNO1, GLI3, FSCN1, PTK2B, KDM3B, PPT2,
ARL3, GRM3, SERPINA6, H4C5, SATB2, MCHR1, PRKAG2, HSPA1L, C4B, VSIG2, DDR1, PHF14, BEND4, ERCC4, SLC30A9, SEC11A, PRC1, TYR, SPATS2L, EMB, PPARA, MDK, SGSM2, SMDT1, TAS2R16,
CDIPT, F2, SLC12A5, LY6G6D, SEMA3E, TNRC18, ZNF804A, KCTD13, CCT6A, OR11A1, DRD2, RNF39, METTL16, EN2, SOFU1, SERPINA9, SKIC2, TWF2, WHR1, TFEC, NELFE, BLM, SOX7, PPDPF, CSNK2B,
SPDYE5, SLC13A1, JAM3, H3C12, H3C1, HCN1, ZBTB12, PPP1R11, ANK3, GALNT11, MEF2C, H4C2, STAT6, FGFR1, THSD7A, TOM1L2, ZNF536, MUC22, H2BC17, FBXL13, HOXA4, ZFYVE21, SPDYE6, ABT1, ARHGAP1,
CHRNB4, EIF4H, SLC9B1, WNT3, KCNG2, PPP1R3A, SRR, AGBL3, KIZ, ICA1, MFAP3, DGKZ, HFE, HOXA1, PSORS1C2, TCF20, SLC44A4, ZNF398, ASPHD1, ZSCAN9, PODXL, DRC3, NEK1, CSTF2T, H2BC11,
ZNF786, CHRNA5, NUPR2, SKAP2, ADGRB1, CYP21A2, HSPA1A, UBE2D3, SMIM30, GLCCI1, TAOK2, SNAP91, GMEB2, SEZ6L2, HSPA1B, ENTHD1, VRK2, H2BC8, DNAH11, DCAF4L2, H4C1, CLU, IMMP2L, CHRNA3, TRPV6,
SELENOH, MAIP1, PHETA2, SHMT2, FXR1, NDRG4, SLC25A13, BTNL2, MOB4, MYO15A, BAK1, TRIM38, FHIT, GRM5, VWC2, CNKSR2, MED19, STAC3, CRIP3, SPDYE2B, HOXA2, HELZ2, H2BC4, ORAI2, ELFN1,
ZNF592, MPIG6B, SPMIP7, MSRA, DRG2, SMG6, MRPS30, FANCL, SCGN, RP9, GPR141, CTTNBP2, ADAM22, SCARA3, HLA-F, ARMC10, TATDN2, CARMIL1, SFMBT1, CCDC68, ITPR3, FERD3L, LUZP2, MSANTD2, ABHD16A,
C4A, DCC, ZNF273, PRRT1, KMT2C, H4C9, SERPINA1, H1-2, DNAH1, MNT, ATF4, PDE1C, AMBRA1, SLC38A7, NT5C3A, RHEB, SHH, SLC32A1, MCCD1, TSR1, SERPINA11, ZNF823, CTNNA1, MMP9, FIMP1,
LY6G6F, HOXA6, HDDC3, ACTB, IKZF1, H2AC16, CADPS, TBX20, XRCC3, POLR2J2, ATAT1, POM121C, NRGN, HOXA11, CHCHD2, ATP2A2, GRIN2A, DGKI, CLIP2, MKLN1, H2BC7, POLR1H, VWA7, PRKG1, DYNC1I1,
PHKG1, METTL15, ALPK3, ESAM, OR2J2, LRRN3, LRRC61, SLC66A2, ELP4, TLCD3B, VARS1, FEZF2, KCND2, NDUFAF2, ZNF282, ARL14EP, H4C13, DNAJC19, METTL2B, ETF1, OLFM4, FBXL18, CNOT1, IFT81, HERPUD2,
CACNA1I, ZNF212, FAM53C, PSMA4, CTDP1, RPS19BP1, FNDC11, HIP1, BBS9, H3C11, MIEF1, RP1L1, CFTR, TMEM229A, NPSR1, CCZ1B, HPF1, OR2A14, PTK6, KIFC1, C8orf74, CUTA, H2AC17, HLA-G, C6orf15,
RAPGEF5, TUBB, SERPING1, MMP16, TRIM40, NXPH4, GHRL, CHRM4, CALD1, H1-4, ATPAF2, NSD3, KEL

Genes annotated directly: confidence 2, TIGA (151):
SCAND3, UMAD1, ST3GAL3, HLA-A, COA8, BET1, H4C4, GIGYF2, DMTF1, ZSCAN23, HLA-DQA1, JAZF1, BORCS7, TRIM31, MARK3, GNG11, SLC39A12, HLA-DMB, GARIN1A, C2, H2BC9, DPP6, MPHOSPH9, TMEM243, ANKIB1,
KMT2E, NSUN6, H4C12, PBX2, ZNF165, TAS2R5, TYW1B, CDK2AP1, TCF4, MGAM, TRIM10, TAS2R38, GARIN1B, NEU1, CNTNAP2, CNNM2, HLA-DQB2, ITIH1, KDM4A, NEGR1, NT5C2, GNAI1, TRMT61A, ZSWIM6, EFHD1,
TSBP1, ZSCAN16, HMGN4, LRGUK, H3C10, CDCA7L, CACNB2, NOTCH4, PTPRN2, TRANK1, MAD1L1, PGBD1, DCLK3, CYP17A1, ZNF184, NEK4, BTN3A2, TRIM26, GNGT1, SFTA2, GLT8D1, H2BC14, ZSCAN31, CYP51A1, H2BC10,
EXOC4, ZKSCAN4, PTPRF, BTN2A2, H2BC13, BAG5, OR5V1, CLEC5A, H3C8, AS3MT, ZKSCAN8, CREB5, MSH5, H4C6, DPYD, HLA-DRB1, CKB, OR9A4, BTN3A3, PRSS16, HLA-DRB5, ZSCAN12, BTN1A1, PRSS37, HLA-DRA,
MRM2, PSORS1C1, PCLO, MOG, SLC35B4, H2AC13, POM121L2, ITIH4, ZSCAN26, KLC1, TSNARE1, H4C11, SPCS1, MUSTN1, STIMATE, ACTR3B, AKAP9, SORCS3, LRRD1, ELAPOR2, ITIH3, PITPNM2, KCNJ13, H2BC15, TYW5,
MUC21, H1-3, H4C7, TFPI2, H2BC6, BTN3A1, KRIT1, HLA-C, ZKSCAN3, H3C7, H2AC14, ZNF391, H2AC15, H4C8, WBP1L, CALN1, OR2B6, SRPK2, DPY19L1, HLA-DQA2, HLA-B, NKAPL, CACNA1C, MTRFR, BTN2A1,
C2orf69

Further genes annotated to more specific terms (15):
- AMELY (amelogenin Y-linked)
- AMPD1 (adenosine monophosphate deaminase 1)
- CSDE1 (cold shock domain containing E1)
- DDX3Y (DEAD-box helicase 3 Y-linked)
- DENND2C (DENN domain containing 2C)
- EIF1AY (eukaryotic translation initiation factor 1A Y-linked)
- KDM5D (lysine demethylase 5D)
- MACROD2 (mono-ADP ribosylhydrolase 2)
- NRAS (NRAS proto-oncogene, GTPase)
- SIKE1 (suppressor of IKBKE 1)
- TBL1Y (transducin beta like 1 Y-linked)
- TMSB4Y (thymosin beta 4 Y-linked)
- TRIM33 (tripartite motif containing 33)
- USP9Y (ubiquitin specific peptidase 9 Y-linked)
- UTY (ubiquitously transcribed tetratricopeptide repeat containing, Y-linked)
